Disease: Small epiphyses
Species: Homo sapiens
Database: DisGeNET, all sources
UMLS: C1846803
Class: Finding

Score 0.1 to 0.3 (15):
- COL9A1 (collagen type IX alpha 1 chain)
- COL9A2 (collagen type IX alpha 2 chain)
- COL9A3 (collagen type IX alpha 3 chain)
- COMP (cartilage oligomeric matrix protein)
- KIF22 (kinesin family member 22)
- MATN3 (matrilin 3)
- MMP13 (matrix metallopeptidase 13)
- RMRP (RNA component of mitochondrial RNA processing endoribonuclease)
- TRIP11 (thyroid hormone receptor interactor 11)
- EIF2AK3 (eukaryotic translation initiation factor 2 alpha kinase 3)
- CHST3 (carbohydrate sulfotransferase 3)
- NANS (N-acetylneuraminate synthase)
- SLC10A7 (solute carrier family 10 member 7)
- RSPRY1 (ring finger and SPRY domain containing 1)
- CANT1 (calcium activated nucleotidase 1)
